Organism: Sus scrofa
Source: Gene Ontology annotations
Aspect: biological process
Evidence codes: IEA electronic annotation

Genes annotated directly (1):
- SLC30A2 (solute carrier family 30 member 2): involved in, IEA

GO term: zinc ion import into mitochondrion
The directed import of zinc(2+) from the cytosol, across an organelle membrane, into a mitochondrion.
Identifier: GO:0140917
Parent terms: is a zinc ion import into organelle
